# lymphoid lineage cell migration into thymus (GO:0097535)

Organism: Mus musculus
Source: miEAA, GO Annotations indirect mature

microRNAs (12):
- mmu-miR-195a-5p
- mmu-miR-15a-5p
- mmu-miR-7b-5p
- mmu-miR-322-5p
- mmu-miR-3093-5p
- mmu-miR-497a-5p
- mmu-miR-374b-5p
- mmu-miR-16-5p
- mmu-miR-3102-3p
- mmu-miR-1907
- mmu-miR-129-5p
- mmu-miR-15b-5p
